# famotidine

Organism: Homo sapiens
Source: DSigDB
Evidence: approved drug, ChEMBL activity

Targets (1):
- KDM4A (lysine demethylase 4A): Potency 22387.2 nM
